RGB-286638
Homo sapiens, Probes & Drugs

Targets (66):
- AAK1 (AP2 associated kinase 1): biochemical pActivity 7.66
- BCR (BCR activator of RhoGEF and GTPase): biochemical pActivity 5.91
- BMP2K (BMP2 inducible kinase): biochemical pActivity 8.1
- BMPR2 (bone morphogenetic protein receptor type 2): biochemical pActivity 6.82
- CCNB1 (cyclin B1): biochemical pActivity 8.7
- CCND1 (cyclin D1): biochemical pActivity 8.55
- CCND3 (cyclin D3): biochemical pActivity 8.7
- CCNE1 (cyclin E1): biochemical pActivity 8.52
- CCNE2 (cyclin E2): biochemical pActivity 8.52
- CCNH (cyclin H): biochemical pActivity 8.7
- CCNT1 (cyclin T1): biochemical pActivity 9.0
- CDC42BPA (CDC42 binding protein kinase alpha): biochemical pActivity 5.96
- CDC42BPB (CDC42 binding protein kinase beta): biochemical pActivity 5.99
- CDK1 (cyclin dependent kinase 1): biochemical pActivity 8.7
- CDK12 (cyclin dependent kinase 12): biochemical pActivity 6.02
- CDK13 (cyclin dependent kinase 13): biochemical pActivity 6.0
- CDK16 (cyclin dependent kinase 16): biochemical pActivity 8.52
- CDK2 (cyclin dependent kinase 2): biochemical pActivity 8.52
- CDK3 (cyclin dependent kinase 3): inhibitor; biochemical pActivity 8.3
- CDK4 (cyclin dependent kinase 4): inhibitor; biochemical pActivity 8.4
- CDK5 (cyclin dependent kinase 5): inhibitor; biochemical pActivity 8.3
- CDK5R1 (cyclin dependent kinase 5 regulatory subunit 1): biochemical pActivity 8.5
- CDK6 (cyclin dependent kinase 6): inhibitor; biochemical pActivity 7.26
- CDK7 (cyclin dependent kinase 7): inhibitor; biochemical pActivity 7.36
- CDK9 (cyclin dependent kinase 9): biochemical pActivity 9.0
- CILK1 (ciliogenesis associated kinase 1): biochemical pActivity 8.1
- CIT (citron rho-interacting serine/threonine kinase): biochemical pActivity 6.12
- CLK1 (CDC like kinase 1): biochemical pActivity 8.7
- CLK2 (CDC like kinase 2): biochemical pActivity 7.75
- CLK4 (CDC like kinase 4): biochemical pActivity 8.7
- CSNK1A1 (casein kinase 1 alpha 1): biochemical pActivity 5.09
- CSNK1D (casein kinase 1 delta): biochemical pActivity 5.91
- CSNK1G1 (casein kinase 1 gamma 1): biochemical pActivity 5.5
- CSNK1G3 (casein kinase 1 gamma 3): biochemical pActivity 4.71
- CSNK2A2 (casein kinase 2 alpha 2): biochemical pActivity 8.1
- DYRK1A (dual specificity tyrosine phosphorylation regulated kinase 1A): biochemical pActivity 7.47
- EIF2AK1 (eukaryotic translation initiation factor 2 alpha kinase 1): biochemical pActivity 5.42
- ERCC2 (ERCC excision repair 2, TFIIH core complex helicase subunit): biochemical pActivity 6.34
- FLT3 (fms related receptor tyrosine kinase 3): inhibitor; biochemical pActivity 9.0
- GAK (cyclin G associated kinase): biochemical pActivity 8.4
- GSK3A (glycogen synthase kinase 3 alpha): biochemical pActivity 8.15
- GSK3B (glycogen synthase kinase 3 beta): inhibitor; biochemical pActivity 8.52
- IKBKE (inhibitor of nuclear factor kappa B kinase subunit epsilon): biochemical pActivity 5.72
- JAK1 (Janus kinase 1): biochemical pActivity 6.86
- JAK2 (Janus kinase 2): inhibitor; biochemical pActivity 7.3
- MAP2K5 (mitogen-activated protein kinase kinase 5): biochemical pActivity 6.27
- MAP2K6 (mitogen-activated protein kinase kinase 6): biochemical pActivity 5.71
- MAP3K11 (mitogen-activated protein kinase kinase kinase 11): biochemical pActivity 6.58
- MAP3K20 (mitogen-activated protein kinase kinase kinase 20): biochemical pActivity 5.95
- MAP3K7 (mitogen-activated protein kinase kinase kinase 7): inhibitor; biochemical pActivity 8.3
- MAP4K4 (mitogen-activated protein kinase kinase kinase kinase 4): biochemical pActivity 6.9
- MAPK10 (mitogen-activated protein kinase 10): biochemical pActivity 7.96
- MAPK8 (mitogen-activated protein kinase 8): biochemical pActivity 6.14
- MAPK9 (mitogen-activated protein kinase 9): inhibitor; biochemical pActivity 7.4
- MELK (maternal embryonic leucine zipper kinase): biochemical pActivity 5.84
- PDGFRB (platelet derived growth factor receptor beta): biochemical pActivity 5.87
- PIM2 (Pim-2 proto-oncogene, serine/threonine kinase): biochemical pActivity 7.38
- PIP4K2C (phosphatidylinositol-5-phosphate 4-kinase type 2 gamma): biochemical pActivity 5.66
- PRKD2 (protein kinase D2): biochemical pActivity 6.71
- PRKD3 (protein kinase D3): biochemical pActivity 6.53
- SIK2 (salt inducible kinase 2): biochemical pActivity 6.68
- STK16 (serine/threonine kinase 16): biochemical pActivity 6.29
- STK26 (serine/threonine kinase 26): biochemical pActivity 5.98
- TBK1 (TANK binding kinase 1): biochemical pActivity 5.7
- TGFBR2 (transforming growth factor beta receptor 2): biochemical pActivity 7.1
- TP53RK (TP53 regulating kinase): biochemical pActivity 5.76
